Organism: Rattus norvegicus
Source: MSigDB C2, Enrichment Map gene sets
Note: members projected from human orthologs

Genes (14):
- Bcl2 (BCL2, apoptosis regulator)
- Crebbp (CREB binding lysine acetyltransferase)
- Fyn (FYN proto-oncogene, Src family tyrosine kinase)
- Il7 (interleukin 7)
- Il7r (interleukin 7 receptor)
- Jak1 (Janus kinase 1)
- Jak3 (Janus kinase 3)
- Lck (LCK proto-oncogene, Src family tyrosine kinase)
- Nmi (N-myc (and STAT) interactor)
- Pik3cg (phosphatidylinositol-4,5-bisphosphate 3-kinase, catalytic subunit gamma)
- Pik3r1 (phosphoinositide-3-kinase regulatory subunit 1)
- Ptk2b (protein tyrosine kinase 2 beta)
- Stat5a (signal transducer and activator of transcription 5A)
- Stat5b (signal transducer and activator of transcription 5B)

Pathway: BIOCARTA_IL7_PATHWAY
